# substrate-dependent cell migration

Organism: Homo sapiens
Source: Harmonizome dataset GO Biological Process Annotations 2015
Set type: biological process

The orderly movement of a cell from one site to another along a substrate such as the extracellular matrix; the migrating cell forms a protrusion that attaches to the substrate. (Gene Ontology, GO_0006929)

Genes (9):
ITGA11, FMNL1, PDGFB, ITGA2, ANKS1A, SEMA3A, EPHA8, NRP1, VEGFC

Link: http://amigo.geneontology.org/amigo/term/GO:0006929
